# PMC6547541-13059 2019 1713 MOESM2 ESM.xlsx-Betw DN-Unnamed 30

Organism: Homo sapiens
Source: Enrichr library Rummagene signatures
Set type: gene sets mined from supplementary tables of open-access papers
Resource: https://rummagene.com/

Labelled down (240):
BUD23, CAVIN1, CDX2, CNBP, CRK, CTDSP1, CX3CL1, DDX5, DLK1, DNAJA2, DNM2, DVL3, E2F1, E2F3, EIF4G1, EIF4H, ELK3, ERBB2, ERF, ESR1, ESRRA, ETS1, EXOSC5, F2RL1, FARSA,
FHL3, FZD2, GATA2, GCSH, GHSR, GLO1, GMCL1, GMCL2, GRB2, GTF2H4, HAMP, HAP1, HCFC1, HEPACAM2, HEYL, HGS, HIF1A, HMG20B, HMGA1, HNRNPC, HNRNPCL1, HNRNPCL2, HNRNPCL4, HNRNPR, HNRNPUL1,
HSBP1, HSF1, HSPA8, IARS1, IFITM1, IFITM3, IMP3, IRAK1, JUN, JUP, KCNA3, KCNH1, KHSRP, LAMA2, LDHA, LEPR, LMNA, LMO4, LSM14A, MAF1, MAP3K5, MCM3, MECP2, MECR, MED1,
MED12, MED15, MICAL2, MKNK2, MNDA, MNT, MORF4L2, MPV17L2, MPZL1, MRTFA, MSX2, MTA2, MUC1, MYBBP1A, MYD88, MYO1C, MYT1L, NEK4, NEUROD1, NFKB2, NFKBIL1, NFYC, NME1-NME2, NME2, NME2P1,
NPNT, NR1H2, NR1H4, NR5A2, NRM, NSD3, NSG2, NUCLEOLIN, NUP85, NUP88, OLFM1, OVOL1, PARP10, PAWR, PBX1, PCSK1, PGD, PIEZO1, PIGS, PIH1D1, PIM1, PINK1, PIWIL2, PKHD1, PLA2G10,
PNMA2, PNRC1, POLD1, POLD4, POLR2A, POLR2H, PPM1G, PRKAR1A, PRKRA, PRLR, PRRX1, PRSS1, PRSS2, PRSS3, PRSS3P2, PSMB10, PSMD3, PSMD7, PTPN22, PTRH2, PYHIN1, RAB27A, RAB2A, RAB6A, RAB6C,
RAB6D, RASD1, RBM14, RBM14-RBM4, RBM15B, RBM39, REL, RELA, RHOG, RNF144A, RNF25, RNF40, RPS2, RPS23, RTF1, RUNX1, RUVBL2, S1PR3, SAFB2, SAP18, SAV1, SCRT2, SDF2, SDF4, SEPHS2,
SETD7, SFPQ, SFRP5, SHROOM3, SIGMAR1, SIX2, SKIC2, SKP1, SLC4A2, SLC9A1, SMAD1, SMAD6, SMARCA4, SMARCB1, SMARCC1, SMARCD1, SMO, SNCA, SNRNP70, SNX6, SOD2, SPPL3, SRCAP, SREBF2, SRPK1,
SRSF9, SSB, SSU72, SZT2, TADA3, TAF11, TAPBP, TCF3, TCIRG1, TFE3, TGIF1, TGIF2, TICAM1, TMEM45B, TNIP1, TP53INP2, TRADD, TRAF7, TRIM26, TRIM31, TRIM32, TRIM38, TRIM9, TRPV4, TTYH3,
TXNL1, WWC1, XRCC6, YAP1, YLPM1, YTHDF2, YWHAQ, ZC3H12A, ZMIZ2, ZNF205, ZNF207, ZNF219, ZNF524, ZNF593, ZP1

Study: PMC6547541
